Organism: Candida albicans SC5314
Source: Gene Ontology annotations
Aspect: biological process
Evidence codes: IEA electronic annotation

Genes annotated directly (1):
- KAR3 (Kar3p): acts upstream of or within, IEA

GO term: meiotic spindle assembly
The aggregation, arrangement and bonding together of a set of components to form the spindle that contributes to the process of meiosis.
Identifier: GO:0090306
Synonyms: spindle assembly involved in meiosis
Parent terms: is a meiotic spindle organization; is a spindle assembly; part of meiotic chromosome segregation
Child terms with annotated genes: meiotic spindle formation (spindle phase two) (1)
